Organism: Homo sapiens
Source: Probes & Drugs

Targets (5):
- ALDH3A1 (aldehyde dehydrogenase 3 family member A1): biochemical pActivity 5.4
- ALDH2 (aldehyde dehydrogenase 2 family member): biochemical pActivity 4.47
- F12 (coagulation factor XII): biochemical pActivity 6.06
- CHRM1 (cholinergic receptor muscarinic 1): cellular pActivity 8.0
- ALDH1A1 (aldehyde dehydrogenase 1 family member A1): biochemical pActivity 7.85; cellular pActivity 5.31

Compound: PD179509
